RPGR
Homo sapiens, Harmonizome dataset Pathway Commons Protein-Protein Interactions

retinitis pigmentosa GTPase regulator. This gene encodes a protein with a series of six RCC1-like domains (RLDs), characteristic of the highly conserved guanine nucleotide exchange factors. The encoded protein is found in the Golgi body and interacts with RPGRIP1. This protein localizes to the outer segment of rod photoreceptors and is essential for their viability. Mutations in this gene have been associated with X-linked retinitis pigmentosa (XLRP). Multiple alternatively spliced transcript variants that encode different isoforms of this gene have been reported, but the full-length natures of only some have been determined. [provided by RefSeq, Dec 2008] (NCBI Entrez Gene Database, 6103)

Link: http://www.ncbi.nlm.nih.gov/gene/6103
Set type: interacting protein
Association: protein-protein associations from low-throughput or high-throughput protein-protein interaction data
Measurement: association by data aggregation

Genes (17):
COPS6, DCTN1, DCTN2, IFT88, IQCB1, KIF3A, KIFAP3, NPM1, PDE6D, RHEB, RPGRIP1, SLC25A10, SMC1A, SMC3, TUBG1, UBC, YWHAE
